Organism: Homo sapiens
Source: Enrichr library Cancer Cell Line Encyclopedia
Set type: genes highly expressed in a cancer cell line relative to other lines
Resource: https://portals.broadinstitute.org/ccle/home

Genes (332):
EFHC2, NCR1, LOC284688, DMBX1, KIR3DL1, TMEM229B, BCL2A1, ZRSR2, ANKIB1, THUMPD2, FYCO1, PEX1, RBM48, ZFYVE28, ATF6B, TIGIT, ZSCAN9, IL10, HLX, KRIT1, LOC100130691, NECAB2, LOC100506546, LOC154092, LOC284561,
ATP8B4, ADGRE2, HCG11, DNAJC7, CHRD, CLASRP, SNHG29, GAB3, RLIG1, IL2RA, MMP20, GPATCH8, SIGLEC7, MGC12916, CD163, SOS2, STRN4, IL1R2, MRGPRG-AS1, TMCO2, PEX5L, DDX59, ZXDC, JAK3, ERC2-IT1,
MIDN, RALYL, UBXN2B, H4C1, CD5, CD300A, ZDHHC19, INAFM1, IL2RB, ARIH2OS, DRC9, LINS1, OSM, FANCB, SLAMF8, LOC286002, STAT5B, ZBTB32, SERPINB3, GTPBP10, OCLM, ACVR2B, PSMC3IP, LOC100507331, HAVCR2,
RBM39, C6orf136, SERPINB4, LOC157273, LOC286178, SERPINA1, GPR84, AHI1, CCL16, SLC51A, GZF1, RBFOX3, CHSY1, CCDC169, ABCA13, ERC2, AOC3, PSMD8, SSH1, LOC257358, CD300C, ETV1, NDST2, LYZL4, PRR3,
GAS1, ZSCAN12, LOC100507390, GK, CACNA2D4, LOC100506439, MGC16142, MTMR7, TEX101, FLOT2, AQP9, GLUD1, SLC26A4, TVP23C, YOD1, DMPK, GPLD1, CDK5RAP2, LOC731424, LOC100505876, ADGRG3, MDC1, FCER1G, NMT1, NKG7,
CACNA2D3, PDE4D, SAXO1, OR5P2, LOC728730, PDE1B, CELA3B, NLRP7, CST7, CLEC4D, SLC25A37, NOD2, LOC100506354, TRIM27, UBXN10, LOC100506606, UPK1B, FLOT1, NUTM1, C11orf42, TNKS2, GTPBP8, SCARNA17, KIRREL2, SH2D2A,
SOCS3, TNFRSF8, GK2, TAF1, TSLIG3C, ALKAL2, AOC2, TXLNG, NKX2-2, METTL9, MAPK14, CYTIP, NREP, MCTP2, GYG1, LOC100507391, ABCF1, ZNF526, LINC00515, LOC285423, SYN1, CISH, PLSCR2, GRM1, CACNA1E,
GZMB, OLAH, ITK, DICER1, MAPK11, ALK, BECN1, LRTM2, ZNF224, CCDC61, IL18RAP, LOC100506622, GNAL, SHOC1, TMEM68, EPB41L4A-AS1, PRRC2A, GDPD1, FLJ32955, AGTPBP1, GRPEL2, ICOS, EZH1, AZIN2, OPA3,
ARHGAP15, COQ10B, FGB, KIR3DL2, TDRD9, ATP8A2, ZNF80, ACVR1B, LIMK2, DXO, STRIP2, FCRLB, THPO, AMER2, PTPN2, ZNF527, TTBK2, PHKA1-AS1, SEC31B, ADAM28, LOC100289187, MISO1, MLX, LOC647323, PDZD2,
LOC100506012, CCDC34, CCND3, LOC100507506, COASY, IL18R1, FLJ35816, CASC15, POMC, PIGA, LOC100129960, TTLL13, ZIC1, ITIH5, CD93, GPR65, BTNL2, ADD2, STAT3, GABPB1, SNHG32, LOC100505500, PREX1, SBNO2, LOC100506229,
SMG6, RGS16, FAM90A1, STX11, IGFLR1, USP6, SRRM5, RASA2, CMAHP, DMWD, PROSER3, CSGALNACT2, PRF1, CD177, LOC283693, SKIC2, C4orf36, GAL3ST2, PCNX2, MRPS18B, CEP120, EGR2, FBXL13, DHX35, RGS18,
USP32, BATF3, MYBPC2, HAO2, SMG9, LOC100505518, CD3D, EML2, TMEM132B, XRN2, PHYKPL, FAM215A, MKRN2, ZBTB46, PCNX1, ST18, CCDC9, VPS50, RUBCNL, CSF3R, SLC22A1, LINC00520, TMPRSS11D, ASB15, CYTH4,
COX19, ALAS1, MYOM1, DYSF, SYMPK, KIR2DL4, TMEM260, ROR2, LOC100507675, RCAN2, ZNF45, PHKA2, ARL5B, BCL3, OR14J1, NSMAF, ATAT1, ABCA17P, CACNA2D2, IRGQ, GATAD1, DCAF1, GLUD2, DHX16, LSM2,
SUN5, C9orf72, WNT3, PGS1, TRAV30, ZIC4, IL26

Gene set: SUDHL1 HAEMATOPOIETIC AND LYMPHOID TISSUE
